GO term: cytoplasm (part 2 of 2)
Species: Xenopus laevis
Database: Gene Ontology annotations
Description: The contents of a cell excluding the plasma membrane and nucleus, but including other subcellular structures.
Identifier: GO:0005737
Parent terms: is a cellular anatomical structure; part of intracellular anatomical structure
Child terms with annotated genes: cytoplasmic ubiquitin ligase complex (1); protein phosphatase type 1 complex (8); cytoplasmic exosome (RNase complex) (2); cytoplasmic cyclin-dependent protein kinase holoenzyme complex (1); phagophore assembly site (25); mitochondrion (1116); vacuole (347); endoplasmic reticulum (1129); endoplasmic reticulum-Golgi intermediate compartment (38); Golgi apparatus (922); cytosol (739); eukaryotic translation initiation factor 2 complex (1); eukaryotic translation initiation factor 2B complex (4); eukaryotic translation initiation factor 3 complex (24); eukaryotic translation elongation factor 1 complex (3); nascent polypeptide-associated complex (2); cytoplasmic microtubule (12); cell cortex (77); phosphorylase kinase complex (3); protein farnesyltransferase complex (2); Rab-protein geranylgeranyltransferase complex (4); phenylalanine-tRNA ligase complex (2); eukaryotic translation initiation factor 4F complex (1); sarcoplasm (46); glutamate-cysteine ligase complex (3); membrane coat (65); SNARE complex (1); SCAR complex (2); PAN complex (2); cytoplasmic vesicle (1022); N-terminal protein acetyltransferase complex (8); mitochondrial cloud (4); methylosome (6); pICln-Sm protein complex (4); SMN-Sm protein complex (10); cytoplasmic ribonucleoprotein granule (114); UFD1-NPL4 complex (2); microbody (109); contractile muscle fiber (94); tricarboxylic acid cycle heteromeric enzyme complex (9); electron transfer flavoprotein complex (3); perinuclear region of cytoplasm (172); signal recognition particle (11); Ski complex (2); germ plasm (8); FHF complex (3); cytosolic translation preinitiation complex (25); WASH complex (6); ciliary plasm (69); dense body (4); cytoplasmic region (1); neuron projection cytoplasm (2); dynein axonemal particle (21); iron-sulfur cluster assembly complex (10); Atg1/ULK1 kinase complex (4); mitotic spindle assembly checkpoint MAD1-MAD2 complex (3); VCP-NSFL1C complex (2)
Aspect: cellular component
Further genes annotated only to more specific terms: 3871
Evidence codes: IDA direct assay; IEA electronic annotation; IEP expression pattern; ISA sequence alignment; ISS sequence or structural similarity; NAS non-traceable author statement; TAS traceable author statement

Genes annotated directly: located in, IEA, continued:
myo10.S, myo18a.L, myo1c.S, myo1d.L, myo3a.L, myo5b.L, myo6.L, myo6.S, myo7a.L, myo9a.S, myo9b.S, myom1.L, myom1.S, myom2.L, myom2.S, myrf.L, naa10.L, naa10.S, naa15.S, naa16.L, naa25.L, naa25.S, naa30.L, naa35.L, naa35.S,
naa40.L, naa40.S, naa50.L, nadsyn1.L, nampt.L, nampt.S, nanos3.S, nars1.L, nars1.S, nat8l.L, nat8l.S, nbea.S, ncapd2.S, ncapg.L, ncaph.L, ncaph.S, ncbp1.L, ncbp1.S, ncf1.L, ncf2.L, nck1.L, nck1.S, nck2.L, nck2.S, ncoa3.S,
ncs1.L, ndc80.L, ndc80.S, ndfip1.L, ndfip1.S, ndfip2.L, ndfip2.S, ndor1.L, ndrg2.L, ndrg2.S, ndrg4.L, ndrg4.S, nebl.L, nebl.S, nedd1.L, nedd1.S, nedd4.L, nedd4.S, nedd4l.L, nedd4l.S, nedd9.L, nedd9.S, nek4.S, nek8.S, nek9.L,
nemf.L, net1.L, net1.S, neurl1b.L, neurl1b.S, neurod1.L, neurod1.S, nexn.L, nexn.S, nf1.L, nf1.S, nf2.L, nf2.S, nfat5.L, nfat5.S, nfatc1.L, nfatc1.S, nfatc2.L, nfatc2.S, nfatc3.L, nfatc3.S, nfatc4.L, nfatc4.S, nfkb1.L, nfkb1.S,
nfkb2.L, nfkb2.S, ngdn.L, ngly1.L, ngly1.S, nif3l1.S, nisch.S, nkd1.L, nkiras2.L, nlk.2.S, nlk.L, nlk.S, nln.L, nlrc3.L, nmd3.L, nme2.L, nme2.S, nmi.L, nmi.S, noct.L, noct.S, nod1.S, nod2.L, nos1.L, nosip.S,
notch2.L, notch2.S, noxa1.L, noxo1.2.L, npas2.L, npepl1.L, npepl1.S, npepps.L, npepps.S, nphp1.L, npl.L, npl.S, npm1.L, npm1.S, nr0b1.L, nr0b1.S, nr0b2.L, nr0b2.S, nr1d1.L, nr1d2.L, nr1d2.S, nr1h2.L, nr1h2.S, nr3c2.L, nr3c2.S,
nr4a2.L, nr4a2.S, nrap.L, nrbp1.L, nrbp1.S, nrdc.L, nrdc.S, nsf.L, nsf.S, nsun2.S, nt5c3a.L, ntn1.L, ntn1.S, nubp1.L, nubp1.S, nubp2.L, nucb1.L, nucb1.S, nucb2.L, nucb2.S, nudcd1.S, nudt4.L, nudt4.S, nudt6.L, numa1.S,
nusap1.L, nusap1.S, nutf2.L, nxf1.L, nxf1.S, nxt2.L, obsl1.L, odam.L, oga.L, oga.S, ogfod1.L, ogt.L, ola1.L, ola1.S, ophn1.L, optn.L, orc4.L, osbpl1a.L, osbpl2.L, osbpl2.S, ostf1.L, ostf1.S, otud3.L, otud4.S, otud7a.L,
otud7a.S, otud7b.L, otud7b.S, otulin.S, otulinl.S, oxsr1.L, oxsr1.S, p4hb.S, pa2g4.L, pa2g4.S, pabpc4.L, pacsin2.S, pacsin3.L, pacsin3.S, padi2.S, padi4.S, pafah1b1.L, pafah1b1.S, pafah1b2.L, pafah1b2.S, pafah1b3.L, pafah1b3.S, paip1.L, paip1.S, pak1.S,
pak2.L, pak2.S, pak3.L, pak3.S, palm3.L, palmd.L, palmd.S, pan3.L, pan3.S, pank1.L, pank1.S, pank3.S, pank4.S, paox.L, pard6b.L, pard6b.S, pard6g.L, pard6g.S, park7.L, park7.S, parn.L, parn.S, parp12.3.L, parp12.3.S, parpbp.L,
pars2.L, pcbd1.L, pcbd1.S, pcbp2.S, pcbp3.L, pcbp3.S, pck1.L, pck1.S, pcmtd2.L, pcnt.L, pcsk7.L, pcsk7.S, pcsk9.L, pcsk9.S, pdcd10.L, pdcd10.S, pdcd2.S, pdcd2l.L, pdcd4.L, pdcd4.S, pdcd6.L, pdcd6ip.L, pdlim5.L, pdlim5.S, pdrg1.S,
pdzd11.L, pdzd2.S, pdzrn3.L, pea15.L, pea15.S, pebp1.2.L, pebp1.2.S, pecr.S, pef1.L, pef1.S, pelo.L, pelp1.L, per1.L, per2.L, per3.L, per3.S, pex19.L, pex19.S, pfas.S, pfdn4.L, pfdn4.S, pfkm.L, pfkm.S, pfkp.L, pfkp.S,
pfn4.S, pgk1.L, pgk1.S, pgm1.L, pgm1.S, pgm2l1.L, pgpep1.S, pgr.S, pgs1.S, phactr1.L, phactr1.S, phactr4.L, phactr4.S, phax.L, phax.S, phf23.L, phka1.L, phka2.L, phka2.S, phlda1.L, phlda2.L, phlpp1.L, phlpp1.S, phlpp2.L, phpt1.L,
phyhipl.L, phyhipl.S, pi4ka.L, pi4ka.S, pick1.L, pick1.S, pid1.L, pid1.S, pik3ap1.L, pik3ca.S, pik3cb.L, pik3cb.S, pik3cg.S, pik3r4.L, pik3r4.S, pik3r5.L, pim1.L, pim1.S, pim3.L, pim3.S, pin1.L, pin1.S, pip4k2a.L, pip4k2a.S, pip4k2b.L,
pip4k2b.S, pip4k2c.L, pip4k2c.S, pip5k1a.S, pip5k1b.L, pip5k1c.S, pitpna.L, pitpna.S, pitpnc1.L, pitx2.S, piwil2.L, pkn1.L, pkn3.L, pkn3.S, pkp1.L, pkp1.S, pkp2.L, pla2g12a.S, pla2g4a.L, plaa.L, plcb2.L, plcb3.L, plcd1.L, plcd1.S, plcd3.L,
plcd3.S, plcd4.L, plcd4.S, plch1.L, plch2.S, plcl1.L, plcl1.S, pld1.L, pld1.S, plekha1.L, plekha1.S, plekha2.L, plekha4.L, plekha7.L, plekha8.L, plekhg5.L, plekhg5.S, plekhm2.S, plekho1.L, pls1.L, pls1.S, pls3.L, pmm1.L, pmm1.S, pmm2.L,
pmvk.L, pnck.L, pnpt1.S, pold3.L, polr2a.L, polr2a.S, polr3f.L, pop7.L, pop7.S, por.L, por.S, ppa1.L, ppa1.S, ppa2.L, ppa2.S, pparg.L, ppef1.L, ppfia1.L, ppfia1.S, ppfia2.L, ppfia2.S, ppid.S, ppih.L, ppl.L, ppl.S,
ppm1e.L, ppm1e.S, ppp1ca.L, ppp1cb.L, ppp1cc.L, ppp1cc.S, ppp1r12a.L, ppp1r12a.S, ppp1r12c.L, ppp1r12c.S, ppp1r13b.L, ppp1r14a.L, ppp1r14a.S, ppp1r14b.L, ppp1r14b.S, ppp1r14c.L, ppp1r1b.S, ppp2r2a.L, ppp2r2a.S, ppp2r2b.L, ppp2r2b.S, ppp2r2c.L, ppp2r2c.S, ppp2r2d.S, ppp2r3c.L,
ppp3ca.L, ppp3ca.S, ppp3cb.L, ppp3cc.L, ppp3cc.S, ppp4c.S, ppp4r4.L, ppp4r4.S, ppp5c.L, ppp5c.S, ppp6c.S, ppt1.L, ppt1.S, prag1.L, prdm1.L, prdm1.S, prdm11.L, prdm11.S, prdx2.L, prep.L, prep.S, prickle3.L, prkaa1.L, prkaa2.L, prkaa2.S,
prkab1.S, prkab2.L, prkab2.S, prkaca.L, prkaca.S, prkar2a.L, prkar2a.S, prkar2b.L, prkar2b.S, prkca.L, prkca.S, prkcb.L, prkcb.S, prkcd.L, prkcd.S, prkch.L, prkd1.L, prkd1.S, prkd3.L, prkg1.L, prkg1.S, prmt5.L, prmt5.S, prox1.L, prtn3.L,
prtn3.S, prune2.S, prxl2a.L, prxl2a.S, psap.L, psap.S, psma1.L, psma1.S, psma2.L, psma3.L, psma3.S, psma4.L, psma4.S, psma5.L, psma5.S, psma6.L, psma6.S, psma7.L, psma7.S, psmb1.S, psmb11.L, psmb2.L, psmb2.S, psmb3.L, psmb3.S,
psmb4.L, psmb4.S, psmb5.L, psmb5.S, psmb6.L, psmb6.S, psmb7.2.L, psmb7.L, psmb7.S, psmb8.L, psmb9.S, psmc1.L, psmc1.S, psmc2.L, psmc2.S, psmc3.S, psmc4.L, psmc5.L, psmc6.L, psmc6.S, psmd10.L, psmd10.S, psmf1.L, pstpip1.L, pstpip1.S,
pten.S, ptges3.L, ptges3.S, ptgr1.2.L, ptgr1.3.L, ptgr1.L, ptgr2.S, ptk2b.L, ptp4a1.L, ptp4a1.S, ptp4a2.L, ptp4a2.S, ptpa.L, ptpn11.S, ptpn11b.L, ptpn12.L, ptpn12.S, ptpn13.L, ptpn14.L, ptpn14.S, ptpn18.S, ptpn21.L, ptpn6.L, ptpn6.S, ptpn9.L,
ptpn9l.L, ptpn9l.S, ptpre.S, pum1.S, pum2.L, pxk.S, pycr3.L, pym1.L, qars1.L, qki.L, qki.S, qtrt1.S, rab10.L, rab12.L, rab12.S, rab24.L, rab24.S, rab27a.L, rab27a.S, rab27b.L, rab27b.S, rab29.S, rab2a.S, rab2b.L, rab2b.S,
rab32.L, rab32.S, rab38.L, rab38.S, rab3gap1.L, rab3gap1.S, rab3gap2.L, rab5if.L, rab7a.L, rab7a.S, rab8a.L, rab8b.L, rab8b.S, rabep1.L, rabep1.S, rabgap1.S, rabgap1l.L, rabgap1l.S, rabgef1.L, rabgef1.S, rabggtb.L, rabggtb.S, rad23b.L, rad23b.S, ralgps1.L,
ralgps1.S, ralgps2.L, ralgps2.S, ran.L, ran.S, ranbp1.L, ranbp1.S, ranbp3.L, ranbp3.S, rangap1.S, rapgef4.L, rapgef6.S, rapsn.L, rapsn.S, rarg.L, rarg.S, rars1.S, rars2.S, rasa1.L, rasa1.S, rasef.L, rasef.S, rasef2.S, raver1.L, raver1.S,
raver2.L, raver2.S, rb1.S, rbfox2.L, rbfox2.S, rbks.L, rbm14.L, rbm14.S, rbm19.L, rbm25.L, rbm25.S, rbm4.L, rbm42.S, rbm46.L, rbm47.L, rbm8a.L, rbm8a.S, rbp3.L, rbx1.L, rbx1.S, rcc1.L, rchy1.L, rdh8.S, rdm1.L, recql4.L,
rel.L, rel.S, rela.S, relb.L, relb.S, rer1.L, rer1.S, rerg.L, rfwd3.L, rfwd3.S, rfx2.L, rfx2.S, rfxank.S, rgs12.S, rgs14.L, rgs14.S, rgs17.L, rgs17.S, rgs19.L, rgs19.S, rgs2.L, rgs2.S, rgs20.L, rgs20.S, rgs5.S,
rgs7bp.S, rhbdf1.S, rhbdf2.L, rhbdf2.S, rhebl1.L, rhebl1.S, rhoh.L, rhoh.S, ric8a.L, ric8b.L, rida.L, rida.S, rigi.L, rimklb.L, rimklb.S, rin2.L, rin2.S, rin3.L, rin3.S, riok1.L, riok1.S, riok2.L, riok2.S, riok3.L, riok3.S,
ripk2.L, ripk2.S, ripk4.L, ripk4.S, rita1.S, rmdn3.L, rmnd5a.S, rnaseh1.2.S, rnaseh1.L, rnaseh1.S, rnf10.L, rnf10.S, rnf11.L, rnf11.S, rnf111.L, rnf111.S, rnf123.L, rnf130.L, rnf130.S, rnf14.4.L, rnf14.5.L, rnf14.5.S, rnf14.L, rnf144a.L, rnf144a.S,
rnf144b.L, rnf144b.S, rnf157.L, rnf157.S, rnf166.L, rnf166.S, rnf182.L, rnf182.S, rnf185.L, rnf185.S, rnf2.L, rnf2.S, rnf207.S, rnf217.L, rnf220.L, rnf4.L, rnf4.S, rnf5.L, rnf5.S, rnf7.L, rnf8.L, rnps1.L, rnps1.S, ro60.L, rp1.L,
rp1l1.S, rp2.L, rpl10.L, rpl10.S, rpl10a.S, rpl11.S, rpl14.S, rpl18.L, rpl18.S, rpl19.L, rpl21.L, rpl22.L, rpl22.S, rpl22l1.L, rpl23a.L, rpl23a.S, rpl24.L, rpl24.S, rpl26l1.L, rpl27a.S, rpl28.L, rpl3.L, rpl3.S, rpl31.S, rpl35a.S,
rpl36.L, rpl4.L, rpl4.S, rpl5.L, rpl5.S, rpl6.L, rpl6.S, rpl7.L, rpl7.S, rpl8.L, rpl8.S, rprm.L, rprm.S, rps10.L, rps10.S, rps11.L, rps12.S, rps13.S, rps15.L, rps18.S, rps19.L, rps19.S, rps20.L, rps20.S, rps21.S,
rps24.L, rps27.S, rps27a.L, rps27a.S, rps3.L, rps3.S, rps3a.L, rps3a.S, rps4x.L, rps6.S, rps6kb1.L, rps6kb1.S, rps6kc1.L, rps6kc1.S, rps7.L, rps8.L, rps8.S, rpsa.L, rpsa.S, rraga.L, rraga.S, rragc.S, rragd.L, rragd.S, rrm2.L,
rsad1.L, rtcb.L, rtcb.S, rufy1.L, runx2.L, rwdd1.L, rwdd1.S, rwdd3.L, ryk.L, ryk.S, sack1a.L, sack1a.S, sack1b.L, sack1b.S, sack1c.L, sack1c.S, sack1d.S, sack1e.L, sack1e.S, sack1f.L, sack1f.S, sack1g.S, sack1h.L, sack1h.S, samd4a.L,
samd4a.S, samd4b.L, samd4b.S, sarm1.L, sarm1.S, sars1.L, sars1.S, sart3.L, sat1.L, sat1.S, satpb.L, sbds.S, sbf1.L, sbf2.L, sbf2.S, sbk1.L, sbk1.S, sbk1l.L, scfd1.L, scgn.L, scgn.S, scin.L, scp2.L, sdcbp.L, sdcbp.S,
sde2.L, sds.L, sds.S, sec14l1.L, sec14l1.S, sec14l5.L, sec22b.L, sec22b.S, selenos.L, selenos.S, sepsecs.L, septin3.L, septin5.L, septin5.S, septin7.L, serpinb1.L, serpinb1.S, serpinb4.L, serpinb6.L, sesn2.L, sesn3.L, sesn3.S, set.L, set.S, setd3.L,
setd3.S, setdb2.S, sft2d1.L, sft2d1.S, sft2d2.L, sft2d2.S, sftpb.L, sgk1.L, sgk1.S, sgk2.L, sgk3.L, sgk3.S, sgsm2.L, sgsm2.S, sgta.S, sh2b2.L, sh2b2.S, sh2d1a.L, sh2d4a.L, sh2d4a.S, sh2d4b.S, sh3bp1.L, sh3bp5.L, sh3bp5.S, sh3bp5l.L,
sh3bp5l.S, sh3gl1.L, sh3gl1.S, sh3gl2.L, sh3gl2.S, sh3gl3.L, sh3gl3.S, sh3glb1.L, sh3glb1.S, sh3glb2.L, sh3glb2.S, sh3pxd2a.L, sh3pxd2a.S, sh3pxd2b.L, sh3pxd2b.S, shank2.L, shank2.S, shank3.L, shank3.S, shc1.S, shmt2.L, shmt2.S, shpk.L, shpk.S, shprh.S,
si.L, siah1.S, siah2.L, siah3.L, siah3.S, sik1.S, sik2.L, sik2.S, sike1.L, siva1.L, siva1.S, six1.L, six1.S, six4.S, skap1.S, skap2.L, skap2.S, skic8.S, skp2.L, sla.L, sla.S, sla2.L, slc16a7.L, slc16a7.S, slc25a23.L,
slc25a24.L, slc25a24.S, slc25a25.L, slc25a25.S, slc25a45.L, slc25a45.S, slc46a1.L, slc4a1.L, slc4a1.S, slc7a6os.L, slu7.L, smad1.L, smad1.S, smad10.L, smad10.S, smad2.L, smad2.S, smad3.L, smad3.S, smad4.L, smad4.S, smad6.2.L, smad6.L, smad6.S, smad7.L,
smad7.S, smad9.L, smad9.S, smap1.L, smap1.S, smap2.L, smap2.S, smc2.L, smc4.L, smcr8.L, smcr8.S, smg1.S, smg5.L, smg6.L, smn1.L, smn1.S, smndc1.S, smox.L, smox.S, smu1.L, smu1.S, smurf1.S, smurf2.L, smurf2.S, smyd4.L,
snap29.L, snap29.S, snca.L, snca.S, sncb.L, sncb.S, snd1.L, snd1.S, sned1.L, snf8.S, snrpd1.S, snrpf.S, snupn.L, snx10.L, snx10.S, snx11.S, snx16.L, snx16.S, snx30.L, snx30.S, snx7.L, snx7.S, socs2.L, socs2.S, socs7.L,
socs7.S, sod1.L, sod1.S, sod3.S, sox10.L, sox10.S, sox8.S, sp7.L, sp7.S, spag1.S, spag9.S, spart.L, spast.L, spast.S, spata13.L, spata13.S, spata17.L, spata18a.L, spata18a.S, spata2.L, spata2.S, specc1l.L, specc1l.S, spef1.L, spef1.S,
spef2.L, spg21.L, spg21.S, sphk1.L, sphk2.L, sphk2.S, spout1.L, spry1.L, spry1.S, spry2.L, spry2.S, spsb1.L, spsb1.S, spsb4.L, spsb4.S, sptb.L, sptbn2.L, sptbn4.L, sra1.S, src.L, src.S, sri.L, sri.S, srp14.L, srp14.S,
srp19.L, srp19.S, srp54.L, srp54.S, srp68.L, srp68.S, srp72.S, srp9.L, srp9.S, srpk1.S, srpk3.S, srpx2.L, srsf7.L, sstr2.L, sstr2.S, ssu72.L, st13.L, st13.S, st6galnac6.S, stac.L, stac2.L, stac2.S, stac3.L, stac3.S, stam2.L,
stam2.S, stard10.L, stard10.S, stard13.L, stard13.S, stard15.L, stard15.S, stard7.L, stard7.S, stard9.L, stat1.L, stat1.S, stat2.L, stat2.S, stat4.L, stat5b.S, stat6.L, stat6.S, stau1.L, stau1.S, stip1.L, stk11.S, stk11ip.L, stk24.L, stk24.S,
stk25.S, stk26.L, stk26.S, stk35.L, stk36.L, stk38.S, stk38l.L, stk38l.S, stk4.L, stk40.L, stk40.S, ston1.S, stpg1.L, strada.L, strada.S, strbp.L, strbp.S, strn.S, strn3.L, strn3.S, stub1.L, stub1.S, stx19.L, stx3.L, stxbp1.L,
stxbp1.S, stxbp5.L, stxbp5.S, stxbp5l.L, stxbp5l.S, stxbp6.L, styx.L, styx.S, sucla2.L, sucla2.S, sufu.L, sufu.S, sugt1.L, sult1a1.S, sult1b1.L, sult1b1.S, sult1c1.L, sult1c2.S, sult1c3.L, sult1c4.S, sult2a1.L, sult2a1.S, sult2b1.L, sult2b1.S, sult5a1.L,
sumo1.L, sumo1.S, sumo3.L, swap70.L, swap70.S, syk.L, syk.S, sympk.S, syncrip.L, syncrip.S, synj1.L, synj1.S, synpo.L, synpo.S, tacc3.S, taf8.S, tagln.L, tagln.S, taldo1.L, taok1.L, taok1.S, taok3.L, taok3.S, tarbp2.L, tars1.L,
tax1bp3.S, tbc1d13.L, tbc1d13.S, tbc1d15.L, tbc1d15.S, tbc1d17.L, tbc1d17.S, tbc1d24.L, tbc1d4.L, tbc1d4.S, tbc1d5.L, tbcb.L, tbcb.S, tbcc.L, tbce.L, tbcel.L, tbcel.S, tbk1.L, tbx4.L, tbx4.S, tbx5.L, tbx5.S, tcf7l1.L, tcp1.L, tcp1.S,
tdp1.L, tdrd3.L, tdrd3.S, tdrd5.L, tdrd6.L, tdrd7.L, tdrd9.L, tekt1.L, tekt1.S, tekt2.L, tekt2.S, tekt3.L, tekt3.S, tekt4.S, tektl1.S, telo2.L, tent2.L, tent2.S, tent4b.L, tent5b.S, tes.S, tesc.S, tfe3.L, tfe3.S, tfeb.S,
tfec.L, tgfbrap1.L, tgfbrap1.S, tgs1.L, tgs1.S, them4.L, thoc5.L, thoc5.S, thop1.L, thop1.S, thrsp.L, thrsp.S, thsd1.L, thtpa.L, thtpa.S, thumpd3.L, tia1.L, tial1.L, tial1.S, tifa.L, tipin.L, tiprl.L, tkt.L, tkt.S, tktl2.L,
tln2.S, tm9sf2.L, tm9sf2.S, tmed1.L, tmed1.S, tmed10.L, tmed10.S, tmed2.L, tmed2.S, tmed4.L, tmed4.S, tmed5.L, tmed5.S, tmed6.L, tmed6.S, tmed7.L, tmed7.S, tmed9.L, tmed9.S, tmem196.L, tmem196.S, tmem209.S, tmub1.S, tnfaip3.S, tnfaip8.L,
tnfaip8l3.S, tnip1.L, tnip1.S, tnip2.L, tnip2.S, tnip3.L, tnks.S, tnks2.S, tnpo1.L, tnpo1.S, tnpo2.L, tnpo2.S, tnpo3.L, tnpo3.S, tollip.L, tollip.S, top2a.L, tor1a.L, tor1a.S, tor1b.L, tor2a.L, tor3a.L, tor4a.L, tor4a.S, tp53bp2.L,
tp53bp2.S, tp63.L, tp63.S, tp73.L, tp73.S, tpi1.S, tpmt.L, tpp2.L, tpp2.S, tppp3.L, tpt1.L, tradd.L, traf2.L, traf2.S, traf3.L, traf3.S, traf6.L, traf6.S, traip.L, trappc9.L, trim14.S, trim16.L, trim16.S, trim21.L, trim23.L,
trim23.S, trim24.S, trim25.L, trim25.S, trim32.L, trim47.L, trim55.L, trim55.S, trim65.L, trim9.L, trim9.S, trit1.L, trmt44.L, trmt5.L, trnau1ap.S, tsc2.L, tsc22d1.L, tsc22d1.S, tsc22d3.L, tsc22d3.S, tsg101.L, tsn.L, tspan33.L, tspan33.S, tsr3.L,
ttbk1.L, ttbk1.S, ttbk2.L, ttbk2.S, ttc29.L, ttc7a.S, ttf2.S, ttpa.L, tub.L, tub.S, tubd1.L, tulp3.L, tulp4.S, tut7.L, txndc17.S, txndc5.L, txndc5.S, txndc9.L, txnip.L, txnip.S, txnl1.L, txnl1.S, txnrd3.L, uba5.S, uba52.S,
ubac1.S, ubap2.L, ubap2.S, ubap2l.S, ubash3b.L, ubash3b.S, ubb.L, ubc.L, ubc.S, ube2o.S, ube2q2.L, ube2q2.S, ube2z.L, ube2z.S, ube3a.L, ube3a.S, ube4a.L, ube4a.S, ube4b.L, ubiad1.L, ubiad1.S, ubr5.S, ubxn1.L, ubxn1.S, ubxn2a.L,
uchl1.L, uchl1.S, uchl3.L, uchl3.S, uchl5.L, uchl5.S, uckl1.L, uckl1b.S, unc13c.L, unc13d.L, unc45b.L, unc45b.S, unk.S, unkl.L, unkl.S, upb1.S, upf1.L, upf1.S, upf3a.L, upf3b.L, upf3b.S, upp1.L, upp2.L, upp2.S, uprt.L,
uprt.S, uri1.L, uri1.S, urm1.S, urod.L, urod.S, uso1.L, uso1.S, usp15.L, usp15.S, usp21.S, usp25.L, usp3.L, usp3.S, usp4.L, usp4.S, usp44.S, usp45.L, usp48.L, usp7.L, usp7.S, usp8.L, usp8.S, utrn.L, vamp4.L,
vamp4.S, vamp8.L, vamp8.S, vash1.L, vash2.L, vash2.S, vcpip1.L, vcpip1.S, vdr.L, vdr.S, vhl.L, vipas39.L, vps16.S, vps25.L, vps26a.L, vps26a.S, vps26b.L, vps26b.S, vps26c.L, vps28.S, vps29.S, vps35.L, vps35.S, vps36.L, vps4a.L,
vps4b.L, vps4b.S, vrk1.L, vrk1.S, vta1.L, vta1.S, vti1a.L, vti1a.S, vti1b.S, wapl.L, wapl.S, was.L, was.S, wdfy1.L, wdfy1.S, wdfy2.L, wdfy2.S, wdhd1.L, wdr18.L, wdr20.L, wdr20.S, wdr26.L, wdr37.S, wdr6.L, wdr77.S,
wdr82.L, wdr82.S, wdr83.L, wnk3.S, wnk4.L, wnk4.S, wrnip1.L, wt1.L, wt1.S, wwc1.S, wwc2.S, wwp1.L, wwp1.S, wwp2.L, wwp2.S, wwtr1.L, wwtr1.S, XB1000829.S, XB1011895.L, XB5726464.S, XB5762393.S, XB5772270.L, XB5822256.L, XB5822256.S, XB5850668.L,
XB5873314.L, XB5894820.L, XB5897337.L, XB5907626.L, XB5920187.S, XB5969698.L, XB986081.L, xbp1.L, xpnpep1.L, xpnpep3.L, xpo4.L, xpo4.S, xpo5.S, xpo6.L, xpo6.S, xpo7.L, xpo7.S, xpot.S, xrcc4.L, xrcc5.L, xrn1.L, xrn1.S, xrra1.L, yae1.L, yars1.L,
yars1.S, ybx1.L, ybx2.L, ybx2.S, yipf3.L, yipf3.S, ykt6.L, ykt6.S, yrdc.L, yrdc.S, ythdc2.L, ywhab.L, ywhab.S, ywhag.L, ywhag.S, ywhaz.L, zap70.L, zap70.S, zbtb49.L, zc3h15.L, zc3h15.S, zfhx3.L, zfhx3.S, zfp36.L, zfp36l1.L,
zfp36l1.S, zfp36l2.2.L, zfp36l2l.S, zfr.L, zfr.S, zftraf1.L, zfyve16.L, zfyve16.S, zfyve9.L, zfyve9.S, zmynd10.L, znf208.L, znf346.S, znf395.S, znf593.L, znf593.S, znf598.S, znf622.L, znf622.S, znf706.L, znf706l.L, znf706l.S, znfx1.L, znhit3.L, zpr1.L,
zup1.S, zyx.S

Genes annotated directly: located in, ISS; IEA (217):
catip.L, yap1.L, stk3.S, rbpms2.S, elp4.S, des.S, cpsf6.S, usp10.S, ccdc172.L, cibar1.L, scnn1a.L, hnmt.L, zfp36l2.L, zic1.S, katna1.S, rp2.S, ddx1.L, naa20.S, cdk5.L, pus10.S, sack1d.L, cfap299.L, qtrt2.L, znf703.S, gdpgp1.S,
egr1.S, dcun1d3.L, rbm22.S, yod1.L, sox9.L, prmt9.L, khdc4.L, cbll1.S, ints9.S, ranbp9.L, tes.L, rgn.L, bap1.L, fbxo5.L, sesn1.L, apc.L, ccna2.S, fto.L, dnd1.L, jmjd6.L, dusp29.S, naa50.S, rbpj.S, rnf126.S, zcchc4.S,
septin2.S, zfp36l2.S, rbm24.S, babam1.L, alkbh6.L, impact.L, ncbp2.L, tesc.L, fgf13.L, pithd1.L, eeig1.L, znf703.L, cpeb1.L, krt7.L, srrt.S, asrgl1.L, prmt2.L, ddx3x.S, azin2.S, cirbp.L, gli3.L, tpr.S, katnb1.L, cdc123.S, tbpl1.L,
ufsp2.L, babam2.L, lyn.L, nudt21.L, cdca5.L, prmt1.L, ctnna2.L, rad51.L, ecsit.S, mdfic.S, osgep.L, akt1.S, alyref.L, elp1.S, tdrp.L, meak7.L, tnfaip1.L, cdca5.S, nap1l1.L, tifa.S, lin28a.S, smurf1.L, hdgfl2.L, stat3.L, pabpc1l.L,
cpeb1.S, elp3.L, rest.S, stk4.S, ulk3.L, cnot6l.L, tp53.L, anp32a.L, nme3.S, ift20.S, hnmt.S, rad51.S, cnep1r1.S, fbxl17.L, foxo1.L, acbd6.S, nanos1.L, psmg1.L, usp10.L, pabpc1.L, mettl16.L, grb2.L, tigar.S, skic8.L, gnai1.S,
mab21l2.S, xiap.L, cops9.S, gckr.L, pik3r5.S, pabpn1.S, sde2.S, jmjd6.S, rest.L, rnf126.L, polb.S, ufm1.L, plaa.S, mrtfa.S, egr1.L, cibar1.S, eml4.S, klhl40.S, katnal2.L, stmn2.L, shoc2.S, zic2.L, nme3.L, stk11.L, desi2.L,
pabpn1.L, nudt16.L, lsm14a.S, ncbp3.L, naa30.S, etf1.S, dstyk.S, ddb1.S, nxnl1.L, stat3.2.L, naa38.L, ints13.S, lsm12.L, ric8a.S, evl.L, hapstr1.S, mms19.L, cnot6l.S, tnfaip8.S, thoc7.S, tmem258.L, foxo3.L, grb2.S, armc8.L, macir.L,
gnai3.S, wdr37.L, zic2.S, inka1.S, rmnd5a.L, gk5.L, fxr1.L, naa38.S, fxr1.S, shfl.L, psmc5.S, krt8.S, agtpbp1.L, ints4.L, mims1.L, fbxl15.L, raf1.S, ift20.L, pten.L, birc7.S, batf.L, stmn2.S, sephs1.L, rbm24.L, plekhm3.L,
adi1.L, cars1.S, prmt1.S, KIAA1191.L, mab21l2.L, cdin1.L, dhx9.L, sox9.S, mturn.S, usp47.L, bcdin3d.L, srrt.L, spata18b.S, bkgd.L, arih1.L, yap1.S, gstcd.L

Genes annotated directly: located in, ISS (53):
- cpq.L (carboxypeptidase Q L homeolog)
- npat.S (nuclear protein, ataxia-telangiectasia locus S homeolog)
- prkra.L (protein activator of interferon induced protein kinase EIF2AK2 L homeolog)
- rtraf.L (RNA transcription, translation and transport factor L homeolog)
- tubg1.L (tubulin gamma 1 L homeolog)
- fmr1.S (fragile X messenger ribonucleoprotein 1 S homeolog)
- slc30a6.L (solute carrier family 30 (zinc transporter), member 6 L homeolog)
- irs1.L (insulin receptor substrate 1 L homeolog)
- flcn.S (folliculin S homeolog)
- setd1b.S (SET domain containing 1B S homeolog)
- emc2.S (ER membrane protein complex subunit 2 S homeolog)
- crip1.L (cysteine-rich protein 1 (intestinal) L homeolog)
- sh3bp4.L (SH3-domain binding protein 4 L homeolog)
- klhl20.L (kelch like family member 20 L homeolog)
- kcnq1.L (potassium channel, voltage gated KQT-like subfamily Q, member 1 L homeolog)
- eif2s1.S (eukaryotic translation initiation factor 2 subunit alpha S homeolog)
- hdac3.S (histone deacetylase 3 S homeolog)
- diablo.L (diablo, IAP-binding mitochondrial protein L homeolog)
- slc30a7.L (solute carrier family 30 (zinc transporter), member 7 L homeolog)
- smyd2.S (SET and MYND domain containing 2 S homeolog)
- usp12.L (ubiquitin specific peptidase 12 L homeolog)
- crip1.S (cysteine-rich protein 1 (intestinal) S homeolog)
- meis3.L (Meis homeobox 3 L homeolog)
- gapdh.S (glyceraldehyde-3-phosphate dehydrogenase S homeolog)
- terf2ip.L (TERF2 interacting protein L homeolog)
- ctdnep1.L (CTD nuclear envelope phosphatase 1 L homeolog)
- prrc1.L (proline-rich coiled-coil 1 L homeolog)
- sox2.L (SRY-box 2 L homeolog)
- meis3.S (Meis homeobox 3 S homeolog)
- emc2.L (ER membrane protein complex subunit 2 L homeolog)
- app.L (amyloid beta precursor protein L homeolog)
- usp12.S (ubiquitin specific peptidase 12 S homeolog)
- esr1.L (estrogen receptor 1 L homeolog)
- dusp1.S (dual specificity phosphatase 1 S homeolog)
- lrrc8e.L (leucine rich repeat containing 8 VRAC subunit E L homeolog)
- fmr1.L (fragile X messenger ribonucleoprotein 1 L homeolog)
- pik3r1.S (phosphoinositide-3-kinase regulatory subunit 1 S homeolog)
- wtap.L (WT1 associated protein L homeolog)
- prrc1.S (proline-rich coiled-coil 1 S homeolog)
- skic3.L (SKI3 subunit of superkiller complex L homeolog)
- sh3bp4.S (SH3-domain binding protein 4 S homeolog)
- irs4.S (insulin receptor substrate 4 S homeolog)
- odc1.L (ornithine decarboxylase 1 L homeolog)
- ptf1a.L (pancreas associated transcription factor 1a L homeolog)
- smyd2.L (SET and MYND domain containing 2 L homeolog)
- slc30a6.S (solute carrier family 30 (zinc transporter), member 6 S homeolog)
- irx5.L (iroquois homeobox 5 L homeolog)
- wdr1.S (WD repeat domain 1 S homeolog)
- aurka.S (aurora kinase A S homeolog)
- klhdc3.L (kelch domain containing 3 L homeolog)
- slc30a7.S (solute carrier family 30 (zinc transporter), member 7 S homeolog)
- btg1.S (B-cell translocation gene 1, anti-proliferative S homeolog)
- wnt11b.L (wingless-type MMTV integration site family, member 11B L homeolog)

Genes annotated directly: is active in, ISS | located in, IEA (9):
- fbxo31.L (F-box protein 31 L homeolog)
- fbxo31.S (F-box protein 31 S homeolog)
- fem1b.L (fem-1 homolog B L homeolog)
- qtman.S (queuosine-tRNA mannosyltransferase S homeolog)
- ring1.L (ring finger protein 1 L homeolog)
- ring1.S (ring finger protein 1 S homeolog)
- setdb1.L (SET domain bifurcated 1 L homeolog)
- smyd5.L (SMYD family member 5 L homeolog)
- wdr73.L (WD repeat domain 73 L homeolog)

Genes annotated directly: located in, IEA; ISS (7):
- ddit4.S (DNA damage inducible transcript 4 S homeolog)
- dnaaf2.L (dynein, axonemal, assembly factor 2 L homeolog)
- eif4e1b.S (eukaryotic translation initiation factor 4E family member 1B S homeolog)
- farsa.L (phenylalanyl-tRNA synthetase subunit alpha L homeolog)
- farsa.S (phenylalanyl-tRNA synthetase subunit alpha S homeolog)
- maf1.L (MAF1 homolog, negative regulator of RNA polymerase III L homeolog)
- rela.L (RELA proto-oncogene, NF-kB subunit L homeolog)
